Organism: Xenopus laevis
Source: Gene Ontology annotations
Aspect: biological process
Evidence codes: ISS sequence or structural similarity

Genes annotated directly (1):
- nt5c2.L (5'-nucleotidase, cytosolic II L homeolog): acts upstream of or within, ISS

Further genes annotated to more specific terms (16):
atic.L, hprt1.L, ampd1.S, ampd3.S, ampd2.S, ppat.S, atic.S, paics.2.L, paics.S, ampd1.L, hprt1.S, ppat.L, pfas.S, paics.L, adsl.L, gart.L

GO term: IMP metabolic process
The chemical reactions and pathways involving IMP, inosine monophosphate.
Identifier: GO:0046040
Synonyms: IMP metabolism
Parent terms: is a purine ribonucleotide metabolic process; is a purine ribonucleoside monophosphate metabolic process
Child terms with annotated genes: IMP biosynthetic process (16)
